Organism: Homo sapiens
Source: Enrichr library Rummagene transcription factors
Set type: gene sets mined from supplementary tables of open-access papers
Resource: https://rummagene.com/

Genes (56):
- GATA6 (GATA binding protein 6)
- GID4 (GID complex subunit 4 homolog)
- GLI1 (GLI family zinc finger 1)
- GNA11 (G protein subunit alpha 11)
- GNA13 (G protein subunit alpha 13)
- GNAQ (G protein subunit alpha q)
- GNAS (GNAS complex locus)
- GPS2 (G protein pathway suppressor 2)
- GREM1 (gremlin 1, DAN family BMP antagonist)
- GRIN2A (glutamate ionotropic receptor NMDA type subunit 2A)
- GRM3 (glutamate metabotropic receptor 3)
- GSK3B (glycogen synthase kinase 3 beta)
- H1-2 (H1.2 linker histone, cluster member)
- H2BC5 (H2B clustered histone 5)
- H3-3A (H3.3 histone A)
- H3-5 (H3.5 histone)
- H3C13 (H3 clustered histone 13)
- H3C14 (H3 clustered histone 14)
- H3C15 (H3 clustered histone 15)
- H3C2 (H3 clustered histone 2)
- HDAC1 (histone deacetylase 1)
- HDAC2 (histone deacetylase 2)
- HGF (hepatocyte growth factor)
- HNF1A (HNF1 homeobox A)
- HOXB13 (homeobox B13)
- HRAS (HRas proto-oncogene, GTPase)
- HSD3B1 (hydroxy-delta-5-steroid dehydrogenase, 3 beta- and steroid delta-isomerase 1)
- HSD3B2 (hydroxy-delta-5-steroid dehydrogenase, 3 beta- and steroid delta-isomerase 2)
- HSP90AA1 (heat shock protein 90 alpha family class A member 1)
- HSP90AA4P (heat shock protein 90 alpha family class A member 4, pseudogene)
- ICOSLG (inducible T cell costimulator ligand)
- ID3 (inhibitor of DNA binding 3)
- IDH1 (isocitrate dehydrogenase (NADP(+)) 1)
- IDH2 (isocitrate dehydrogenase (NADP(+)) 2)
- IFNGR1 (interferon gamma receptor 1)
- IGF1 (insulin like growth factor 1)
- IGF1R (insulin like growth factor 1 receptor)
- IGF2 (insulin like growth factor 2)
- IKBKE (inhibitor of nuclear factor kappa B kinase subunit epsilon)
- IKZF1 (IKAROS family zinc finger 1)
- IL10 (interleukin 10)
- IL7R (interleukin 7 receptor)
- INHA (inhibin subunit alpha)
- MTOR (mechanistic target of rapamycin kinase)
- NEGR1 (neuronal growth regulator 1)
- NOTCH2 (notch receptor 2)
- NTRK1 (neurotrophic receptor tyrosine kinase 1)
- PAX5 (paired box 5)
- PGR (progesterone receptor)
- PIK3R2 (phosphoinositide-3-kinase regulatory subunit 2)
- PPM1D (protein phosphatase, Mg2+/Mn2+ dependent 1D)
- PTCH1 (patched 1)
- PTPRD (protein tyrosine phosphatase receptor type D)
- RAF1 (Raf-1 proto-oncogene, serine/threonine kinase)
- RHOA (ras homolog family member A)
- UGT1A1 (UDP glucuronosyltransferase family 1 member A1)

Set: PMC10236705-12967 2023 4076 MOESM1 ESM.docx-0-GATA4 GATA4
Study: PMC10236705
